Organism: Pseudomonas aeruginosa PAO1
Source: Gene Ontology annotations
Aspect: molecular function
Evidence codes: IEA electronic annotation

Complexes and other annotated entities (2):
- PAO1 tRNA-Ser: enables, IEA
- PAO1 tRNA-Val: enables, IEA

GO term: triplet codon-amino acid adaptor activity
The codon binding activity of a tRNA that positions an activated amino acid, mediating its insertion at the correct point in the sequence of a nascent polypeptide chain during protein synthesis.
Identifier: GO:0030533
Parent terms: is a mRNA binding; is a molecular adaptor activity
